Organism: Xenopus tropicalis
Source: Gene Ontology annotations
Aspect: biological process
Evidence codes: IBA biological aspect of ancestor; IEA electronic annotation; IMP mutant phenotype; ISS sequence or structural similarity

Genes annotated directly (2):
- pikfyve (phosphoinositide kinase, FYVE finger containing): acts upstream of or within, IEA
- shroom2 (shroom family member 2): acts upstream of or within, IMP PMID:16987870; ISS

Genes annotated directly: involved in, IBA (6):
- gpr143 (G protein-coupled receptor 143)
- gpr143l (G protein-coupled receptor 143 like)
- ap3b1 (adaptor related protein complex 3 subunit beta 1)
- LOC100144286
- tyrp1 (tyrosinase-related protein 1)
- pmel (premelanosome protein)

Further genes annotated to more specific terms (3):
abcb6, hps1, hps4

GO term: melanosome organization
A process that is carried out at the cellular level which results in the assembly, arrangement of constituent parts, or disassembly of a melanosome. A melanosome is a tissue-specific, membrane-bounded cytoplasmic organelle within which melanin pigments are synthesized and stored.
Identifier: GO:0032438
Synonyms: melanosome organisation
Parent terms: is a pigment granule organization
Child terms with annotated genes: melanosome assembly (3)
